Organism: Homo sapiens
Source: Harmonizome dataset CCLE Cell Line Gene CNV Profiles
Set type: cell line
Association: gene-cell line associations by copy number variation of gene across cell lines
Measurement: copy number variation by microarray

High copy number (38):
- KLHL2 (kelch like family member 2)
- ECEL1 (endothelin converting enzyme like 1)
- ALPI (alkaline phosphatase, intestinal)
- PRIMPOL (primase and DNA directed polymerase)
- OR4K1 (olfactory receptor family 4 subfamily K member 1)
- OR4K5 (olfactory receptor family 4 subfamily K member 5)
- OR4M1 (olfactory receptor family 4 subfamily M member 1)
- OR4Q3 (olfactory receptor family 4 subfamily Q member 3)
- OR4K2 (olfactory receptor family 4 subfamily K member 2)
- OR4N2 (olfactory receptor family 4 subfamily N member 2)
- TIGD1 (tigger transposable element derived 1)
- CHRND (cholinergic receptor nicotinic delta subunit)
- CHRNG (cholinergic receptor nicotinic gamma subunit)
- PRSS56 (serine protease 56)
- LOC220729
- POTEG (POTE ankyrin domain family member G)
- ALPG (alkaline phosphatase, germ cell)
- POTEM (POTE ankyrin domain family member M)
- DIS3L2 (DIS3 like 3'-5' exoribonuclease 2)
- ECEL1P2 (endothelin converting enzyme like 1 pseudogene 2)
- DEFA3 (defensin alpha 3)
- DEFT1P2 (defensin theta 1, pseudogene 2)
- DEFT1P (defensin theta 1, pseudogene)
- DMBT1 (deleted in malignant brain tumors 1)
- COL18A1 (collagen type XVIII alpha 1 chain)
- LOC100133091
- DEFA1 (defensin alpha 1)
- DEFA1B (defensin alpha 1B)
- ANKRD36B (ankyrin repeat domain 36B)
- ALPP (alkaline phosphatase, placental)
- POTEH (POTE ankyrin domain family member H)
- TBC1D16 (TBC1 domain family member 16)
- SUN5 (Sad1 and UNC84 domain containing 5)
- CLEC3A (C-type lectin domain family 3 member A)
- VAT1L (vesicle amine transport 1 like)
- PRKG1-AS1 (PRKG1 antisense RNA 1)
- DKK1 (dickkopf Wnt signaling pathway inhibitor 1)
- SUGCT (succinyl-CoA:glutarate-CoA transferase)

Low copy number (166):
BCR, IGLL5, ADORA2A, ABTB2, POM121L9P, DRICH1, UPB1, RAB36, SEMA3A, FBXW4P1, EIF4G3, ZNF557, NR5A2, M1AP, SEMA4F, SPECC1L, PRAME, LOC648691, CABIN1, GGT5, SUSD2, RGL4, C22orf15, L3MBTL3, VPREB3,
CES5AP1, ZDHHC8BP, MMP11, GUSBP11, CHCHD10, ZNF70, DDTL, DDT, IGLL1, ADORA2A-AS1, SGK2, NID1, MIR620, HK2, MIR5000, EVA1A, GCFC2, GGT7, STEAP1, ZFP82, SLC2A11, GNAZ, DERL3, GSTT2B, MIF-AS1,
MIF, RSPH14, ITPRID2, MIR1206, GSE1, SSR4P1, STEAP2, TMEM131, CEP97, SRGAP1, GTF2A2, CAPRIN1, NAT10, LARP1, CFAP69, RTL5, MIR1205, NXPE3, SPTBN1, NFKBIZ, ZPLD1, LOC152225, MED13L, LRP4-AS1, SNORD67,
MIR5582, WDPCP, PTGIS, LINC00662, POM121L1P, GGTLC2, SMARCB1, GSTA2, MIR650, UGT3A1, CKAP5, ZNF408, POLE4, AURKAP1, POLK, POC5, AFF3, ADARB1, MIR3160-1, MIR3160-2, ARHGAP1, LRP4, F2, ATG13, MIR5093,
RAB3GAP2, THRAP3, MACF1, PPFIBP1, GRM8, GTPBP10, HARBI1, CARINH, EPB41L2, LINC00311, LOC727710, RAPGEF5, CCDC57, RAP1GDS1, DNAH8, FNDC3B, AMBRA1, PAWR, MS4A1, TJP1, ASTN2-AS1, CERT1, ZNRF3, DENND5B, APOL2,
LOC100134317, PCCB, LINC01587, RBFOX2, APOL1, LHFPL6, LINC00665, MRPL19, HSF2BP, NHSL2, XG, MAML3, ATXN2, POU5F2, MAST4, ZNF280A, ZNF280B, APOL3, TSPAN5, IL34, LMNB1, MIR548G, MTSS2, MIR5692A1, ARHGEF3,
APOL4, INPP4B, PVT1, EVC2, FAM86C2P, GLIS1, LINC00673, RYBP, ARB2A, IL1RAPL1, GSTT4, DPY19L2P4, MYCBP2, TOM1L2, FSTL5, DOCK3

Set: KYM1
cell line derived from soft_tissue (Cancer Cell Line Encyclopedia)
